GO term: indoleamine 2,3-dioxygenase activity
Species: Aspergillus nidulans FGSC A4
Database: Gene Ontology annotations
Description: Catalysis of the reaction: D-tryptophan + O2 = N-formyl-D-kynurenine.
Identifier: GO:0033754
Parent terms: is a oxidoreductase activity, acting on single donors with incorporation of molecular oxygen, incorporation of two atoms of oxygen
Aspect: molecular function
Evidence codes: IBA biological aspect of ancestor

Genes annotated directly (2):
- ANIA_01858 (indoleamine 2,3-dioxygenase): enables, IBA
- ANIA_02509 (indoleamine 2,3-dioxygenase): enables, IBA
